Schwann cell proliferation
Homo sapiens, Gene Ontology annotations

The multiplication or reproduction of Schwann cells, resulting in the expansion of their population. Schwann cells are a type of glial cell in the peripheral nervous system.

Identifier: GO:0014010
Parent terms: is a glial cell proliferation
Aspect: biological process
Evidence codes: IMP mutant phenotype

Genes annotated directly (1):
- NF2 (NF2, moesin-ezrin-radixin like (MERLIN) tumor suppressor): involved in, IMP PMID:17353411
